Focal aware motor seizure
Homo sapiens, Human Phenotype Ontology gene annotations

A type of focal motor seizure in which awareness is retained throughout the seizure.

Identifier: HP:0020217
Synonyms: Focal motor aware seizure
Parent terms: is a Focal aware seizure; is a Focal motor seizure

Genes with this phenotype in their diseases (3):
- ALDH7A1 (aldehyde dehydrogenase 7 family member A1): Pyridoxine-dependent-developmental and epileptic encephalopathy (ORPHA:3006, frequent)
- KCNH5 (potassium voltage-gated channel subfamily H member 5): developmental and epileptic encephalopathy 112 (OMIM:620537, 1/17)
- PLPBP (pyridoxal phosphate binding protein): Pyridoxine-dependent-developmental and epileptic encephalopathy (ORPHA:3006, frequent)
